Pathway: TNF alpha NF kB signaling pathway
Species: Rattus norvegicus
Database: Wikipathways, Enrichment Map gene sets
Identifier: WP457

Genes (143):
Casp2, Psmc3, Mark2, Txlna, Polr1b, Cdc34, Fbxw11, Hdac2, Capn3, Traf6, Fkbp5, Traf2, Polr1a, Psmd12, Ccar2, Traf3, Psmb5, Rasal2, Polr1g, Src, Polr1e, Ripk1, Casp8ap2, Psmd13, Psmd3,
Casp7, Rps6kb1, Prkcz, Prkaca, Ywhah, Fadd, Rel, Hspb1, Rela, Bcl3, Nkiras2, Lrpprc, Map3k1, Hdac1, Ikbkb, Faf1, Alpl, Rps6ka5, Traf4, Rps13, Rps11, Kpna3, Mtif2, Casp3, Nr2c2,
Papola, Btrc, Tab1, Nfkb2, Mcm7, Pebp1, Tnfrsf11a, Tab2, Gab1, Fancd2, Nfkbia, Nfkbib, Ppp2ca, Ikbkg, Ktn1, Tradd, Ptk2, Cops3, Fbl, Ywhag, Rpl6, Nsmaf, Ywhae, Akt2, Tbkbp1,
Gtf2i, Dap, Smarcb1, Ube2d2, Tnf, Ywhab, Smarce1, Map3k8, Tnip1, Ripk2, Actl6a, G3bp2, Nfkbiz, Bag4, Akap8, Csnk2a2, Tank, Gsk3b, Map3k14, Kcnq1, Mcm5, Csnk2b, Hsp90aa1, Crebbp, Map3k2,
Ube2i, Rpl8l1, Tnfrsf1a, Tnfrsf8, Pfdn2, Pkn1, Cul1, Ikbke, Ywhaq, Nkiras1, Polr2sl1, Pias3, Ptpn11, Rack1, Mcc, Zfand5, Commd1, Cav1, Rpl30, Psmc1, Tifa, Chuk, Rnf216, Glg1, Dpf2,
Kpna6, Ripk3, Nfkb1, Pml, Elp1, Psmd7, Map3k3, Kpna2, Pdcd2, Cyld, Psmd6, Trpc4ap, Tnip2, Dcaf7, Csnk2a1, Tnfrsf1b, Akt1, Psmc2
